ADP-ribosylglutamate-[protein] hydrolase activity
Rattus norvegicus, Gene Ontology annotations

Catalysis of the reaction: 5-O-(ADP-D-ribosyl)-L-glutamyl-[protein] + H2O = L-glutamyl-[protein] + ADP-D-ribose + H+.

Identifier: GO:0140293
Synonyms: ADP-ribosylglutamate hydrolase activity
Parent terms: is a hydrolase activity, hydrolyzing N-glycosyl compounds; is a catalytic activity, acting on a protein
Aspect: molecular function
Evidence codes: IBA biological aspect of ancestor; IEA electronic annotation; ISO sequence orthology; ISS sequence or structural similarity

Genes annotated directly (3):
- Macrod1 (mono-ADP ribosylhydrolase 1): enables, ISS; IBA; IEA; ISO
- Macrod2 (mono-ADP ribosylhydrolase 2): enables, IBA; IEA; ISO
- Oard1 (O-acyl-ADP-ribose deacylase 1): enables, ISO
